Organism: Homo sapiens
Source: DSigDB
Evidence: PubChem bioassay activity

Targets (2):
- AHR (aryl hydrocarbon receptor): AhR Potency (uM) 22.5385 uM; Potency 27.306 uM; AhR Potency (uM) 27.9132 uM; Potency 30.14 uM
- DRD3 (dopamine receptor D3)

Compound: indole
